ZNF691 (zinc finger protein 691)
Homo sapiens, ChEA3 tissue library, lymphatic

Content: genes co-expressed with the factor in samples of this tissue

Co-expressed genes (300):
TTC31, RP11-266L9.4, PLEKHN1, MRFAP1L1, MTMR8, ZC2HC1C, CASP9, CDPF1, PIGU, GIT2, MARS2, ALKBH1, SPDYE21, TADA1, IST1, USP21, RAC2, TGDS, CARD9, UBL7, ACTBP1, LIN52, MSL3B, MYD88, PPP1CA,
CNOT9, CCDC97, DCAF11, GEMIN8, VRK3, PMS2P5, PIM2, NUP62, TMEM186, AC006033.22, PTPN7, LIN37, GEMIN7, BTF3L4P2, SMPD2, RABIF, GYS1, PEX11B, DHPS, PSMD10, TDRKH, RP13-228J13.5, UCP2, ZSCAN21, M6PR,
ACOT8, RHOXF2B, RAE1, AC002398.9, IL2RG, PSME2, UBE2N, NRM, MRPL58, PSME2P2, SAMD10, SLC61A1, TRIM21, ZBTB9, RP11-694O4.1, CSTF1, SH3BGRL3, STXBP2, ZNF671, RPA2, LDAH, LEKR1, LRTM1, RPL15P3, UPRT,
HMGN1P14, LMAN2L, TMEM229B, PPP2R5D, CYB561D2, PPIA, STK26, EXOSC1, SLC25A35, TIPE2, CD52, ZBTB8OSP2, POLR2G, AAAS, POGLUT2, IKBKE, JAGN1, TRGV9, PSMB10, EXOSC3P1, C18ORF21, GPR68, THEM5, APOBEC3D, PPCDC,
RP5-1009N12.1, RP11-24B13.2, PSMC5, LPXN, SLC35A4, CHAC2, TMEM218, MCTS2, CKLF-CMTM1, GGT3P, RIOX2, RP11-295B17.6, RP4-742C19.12, CD58, AC107982.4, CFL1P4, WDR54, TNFSF11, FAM120B, UBLCP1, FASTKD3, TXK, B9D2, ZNF30, LYPD4,
MRPL9, FIBP, IL27RA, PIGV, PARS2, RORC, MTCYBP3, TSEN15, SLC60A2P1, BROX, CATSPER1, FARS2, PRAM1, WRAP53, RP11-217O12.1, MYOG, SF3B4, EMBP1, SUMO1P3, PSMB1, IFNL1, AC021016.7, RNASEK, TOMM20P2, MTND4P14,
PPP1R11, BRCC3, CTD-3138B18.4, NPRL2, FTSJ1, SELPLG, SMIM29, EIPR1, BACC1, MYL12A, CS, SNRNP27, CDK2AP2, TOR1A, MIXL1, AP000350.10, CENPK, PTPRCAP, MAST4, POLE3, PDE6G, FCER1G, ANP32E, NEK8, PMS2P4,
PIK3CD, BIN2P1, MYCBP, TAPBP, RIMOC1, MTND2P8, RP11-154D6.2, YWHAZ, NSUN5, SLC35D1, FAM32A, ATP23, RNF4, TMOD4, CTRL, MGME1, TSPYL4, SCYL3, BIN2, NDUFS8, PET117, COMMD4, CEP83, RETREG3, TOX4,
GOT2P3, FBXW9, SF3A3P2, ACP1, EMC6, SEPSECS, UBE3B, TIMM23, ARV1, ZNG1E, EDC3, CD47, MPG, NUDT16L1, RPS3AP46, TBCB, RP1-309K20.6, ZNF497, ATG13, STYXL1, DPM2, CLIC1, SLC25A48, ZNF764, UBIAD1,
CNOT8, SLA, ZKSCAN4, NUDT5, TBC1D31, CARD17P, PSMA5, ACTG1P11, ACTG1P2, ACTG1P23, TTPAL, PPIAP7, ARSA, TMIGD2, TSTD1, RP11-293I14.2, PRH1, NCR3, TMEM216, OSTF1, RPUSD3, PCIF1, CIAO2A, RPL23AP46, NCR1,
SLC25A5P1, TBCC, DRG2, PSMA1, C17orf100, TEX30, AC006509.7, AC055733.1, SENP5, NMI, RNPS1, AAGAB, KRT86, RFC2, ATP5F1EP2, MOB3A, WDR83OS, ARPC4, CCDC28A, HIF3A, RP11-64K7.1, SH3GL1P1, GALE, RP11-720N19.1, BTN3A2,
ARMC7, KIF22, METTL18, SLC25A40, SPATA4, IP6K2, DAZAP2, LIF, CNN2P4, ALG2, HARS2, KCTD7, WIPF3, STAMBPL1, TNFRSF4, RPL7P49, CD40LG, ABT1, SS18, FXYD5, PSMG2, FDXACB1, ARHGAP9, MAP2K4P1, CXCR3
